Organism: Homo sapiens
Source: Enrichr library Rummagene transcription factors
Set type: gene sets mined from supplementary tables of open-access papers
Resource: https://rummagene.com/

Genes (626):
ABAT ABCA6 ABCA8 ABCC3 ABI3BP ACAD11 ACKR3 ACTC1 ACTG2 ADAM12 ADAM19 ADAMTS6 ADH1A ADH1B ADH1C AGT AGTR1 AHR ALDH3B1 AMD1 ANLN ANXA3 AOX1 APCDD1 APOBEC3B
APOBEC3D APOBEC3F APOBEC3G APOBEC3H AQP1 ARG2 ARHGAP22 ARHGAP28 ARHGAP29 ARL4A ARRDC3 ASAP2 ASNS ASPM ASPN ASS1 ATF5 ATP23 ATP2B1 ATP2B4 ATP8B4 AURKA AXIN2 B3GALT2 B3GLCT
B4GALT6 BBX BCAT1 BCL11A BCL11B BGN BHLHE40 BHMT2 BIRC5 BMP2 BMP2K BNC1 BUB1 BUB1B C1D C1QTNF3 C1QTNF5 C1QTNF6 CA12 CADM1 CADPS2 CALR CARD6 CAV1 CAV2
CAVIN2 CBS CCDC152 CCN4 CCN5 CCNA2 CCNB1 CCND1 CCND2 CCNE2 CD44 CD47 CD82 CD9 CDC20 CDC25B CDC45 CDC50B CDC6 CDCA2 CDCA3 CDCA5 CDCA7 CDH13 CDH18
CDK1 CDKN3 CEACAM1 CEACAM21 CEACAM5 CEACAM6 CEACAM7 CELF2 CENPA CENPF CENPK CENPM CENPN CENPU CEP55 CEP70 CEP78 CGREF1 CHAC2 CHAF1A CHPT1 CHST2 CHST7 CILP2 CIP2A
CKAP2 CKAP2L CKB CKS1B CLCN5 CLDN11 CLEC12A CLEC2D CLEC3B CLK1 CLU CNTN4 COBLL1 COL10A1 COL11A1 COL14A1 COLGALT2 COMP CPED1 CPNE8 CRIP1 CRIP2 CRISPLD2 CSGALNACT1 CSRP2
CST6 CTH CTNNAL1 CTSC DACT1 DAPK1 DCBLD2 DCN DDIT4 DDX3Y DENND2A DEPDC1 DEPTOR DHFR DHFR2 DHRS3 DIAPH3 DIO2 DKK2 DKK3 DLGAP5 DNAJC6 DNAJC9 DNALI1 DOK5
DPT DRAM1 DRC11 DSEL DSG2 DTL DTNA DUSP1 DUSP6 E2F8 EFCAB14 EFNB2 EFNB3 EGFL6 EHD3 EIF1AX EIF1AY EIF4EBP1 EMB EMP1 ENPEP EPB41L1 EPDR1 EPHA4 EPHX2
ESCO2 ETS2 EVI2A EZR FABP3 FAM111A FAM20A FANCI FBXL2 FBXO27 FBXO5 FEN1 FGD6 FGF2 FGF5 FHL1 FKBP1A FKBP1C FKBP5 FLRT3 FMO1 FNDC1 FOXF1 FOXL2 FZD4
GALNT14 GALNT15 GALNT6 GAS2L3 GAS7 GCNT1 GDF10 GDF5 GDF6 GFRA1 GINS1 GINS2 GINS3 GINS4 GLDN GLIPR1 GLIS3 GPC4 GPD2 GRHL1 GRIA1 GRIA3 GRP GSTCD GSTM1
GSTM5 GSTO2 GSTT1 GSTT2 GSTT2B GTF2F2 GTSE1 GXYLT2 HAPLN1 HAS2 HELLS HMCN1 HMMR HOXC10 HOXC11 HOXD10 HPCAL1 HSD17B14 HSPA1A HSPA1B HSPA2 HSPB3 HSPB7 HSPB8 ID3
ID4 IFI44L IFIT1 IFIT1B IFIT2 IGF2 IGF2BP1 IGFBP5 IGFBP6 IGSF10 IL7 INHBA INHBB INPP4B ISLR ITGA3 ITGA4 ITGA6 ITGA7 ITIH5 JUN KCND2 KCNE4 KCNJ8 KCNK1
KCNMA1 KCTD15 KDM7A KIF14 KIF15 KIF18A KIF20A KIF23 KIF26B KIF2C KLF4 KNL1 KNSTRN KRT19 KRT33A KRTAP1-1 KRTAP1-3 KRTAP1-4 KRTAP1-5 LEPR LMNB1 LMO3 LNX1 LRRC15 LRRC17
LRRC2 LRRC32 LRRC8C LRRN4CL LXN LY6K LYN MAB21L1 MAD2L1 MAF MAFB MANBA MANEA MAP2K6 MAP3K7CL MAP7 MASTL MBNL1 MCM3 MCM4 MCM8 MEDAG MEOX2 MEST MFAP3L
MFRP MFSD6 MGP MICOS10-NBL1 MIS18A MIS18BP1 MKI67 MKNK2 MLPH MMD MMP1 MMP3 MN1 MOB3B MOCOS MSX1 MTFR2 MTHFD2 MX1 MX2 MYBL1 MYCBP MYH2 MYLK MYO1E
NALF1 NBL1 NCAPG NCAPG2 NCAPH NCEH1 NCKAP5 NDC80 NECTIN3 NEDD4L NEK2 NETO2 NEURL1B NFATC1 NFIB NIPAL3 NKD2 NOTCH2 NPNT NPTX1 NR4A3 NT5E NTF3 NTN4 NTNG1
NUAK1 NUF2 NUPR1 NUSAP1 OAS3 OGN OIP5 OLA1 OLFML2A ORC6 OSR2 P3H2 P4HA3 PABPC4L PBK PCDH10 PCDH7 PCK2 PCP4 PCSK9 PDCD1LG2 PDE4DIP PEAR1 PENK PHACTR1
PHF19 PHGDH PHLDA1 PHLDA2 PI16 PIK3R1 PIMREG PLCB4 PLEKHH2 PLK2 PLPP4 PLPPR4 PM20D2 PMAIP1 PMEPA1 PODXL POLE2 PPARGC1A PPFIBP1 PPL PPP1R3C PRC1 PRDM8 PRELP PRICKLE1
PRIM2 PRUNE2 PSAT1 PSD3 PSEN2 PSG1 PSG3 PSG4 PSG6 PSG7 PSG8 PSG9 PSMC3IP PSMD5 PSPH PTGDS PTGER3 PTGIS PTGS2 PTHLH PTN PTTG1 PTTG2 PTTG3P RAB38
RAB3B RAD51AP1 RARRES2 RASL11B RDH10 REPS2 RETREG1 RFC3 RFC5 RGMB RHOBTB3 RIPOR2 RMI2 RNASEH2A RNF182 ROBO2 RPS4X RRM2 RUNX1 RUNX3 RXFP1 S1PR3 SACK1D SAMD5 SAMD9L
SAP30 SAPCD2 SCIN SCOC SCRG1 SDK2 SEL1L3 SELENOP SEMA3A SEMA3D SEMA5A SEPTIN6 SERP2 SERPINB2 SERPINE2 SFRP1 SFRP2 SGO2 SH2B3 SH3BP2 SH3PXD2A SHCBP1 SHISAL1 SHMT2 SIPA1L2
SKA1 SKA3 SLC16A4 SLC1A5 SLC22A4 SLC38A1 SLC38A4 SLC3A2 SLC4A4 SLC6A6 SLC7A11 SLC7A14 SLC8A1 SMAGP SMC2 SMCO4 SOCS2 SOD2 SORBS2 SOX9 SPAG5 SPC24 SPC25 SPON1 SRGN
SSTR1 ST6GAL2 ST6GALNAC5 STAT4 STC1 STC2 STEAP3 STEAP4 STMN1 STMN2 SVIL SYNM SYNPO2 SYT14 TACSTD2 TAFA2 TBX1 TBX5 TCF19 TENT5C TFAP2C TFPI TFPI2 TFPT TGFB3
TGM2 THBS4 TIMELESS TIMP3 TIPARP TJP2 TK1 TLE1 TMEM123 TMEM158 TMEM245 TMEM35A TMEM47 TMSB15A TMTC1 TNFRSF11B TNFRSF19 TNFRSF21 TOM1L1 TOP2A TPD52L1 TPM1 TPM2 TPX2 TRIB2
TRIB3 TRIL TRIP13 TRPV2 TSC22D3 TSHZ2 TTK TYMS UBASH3B UBE2C UCHL1 UHRF1 VCAM1 VEPH1 VIT VSIR WARS1 WNT5B YARS1 ZDHHC14 ZFP36L1 ZNF367 ZNF436 ZNF469 ZWILCH
ZWINT

Gene list: PMC4686057-pone.0145107.s001.xlsx-PAA-CAA-Unnamed 0 TSHZ1
Study: PMC4686057
